# PMC9761332-Table 2.xlsx-ASFV HuB20 DEGs Clusters-up-regulation

Organism: Homo sapiens
Source: Enrichr library Rummagene signatures
Set type: gene sets mined from supplementary tables of open-access papers
Resource: https://rummagene.com/

Labelled up (446):
ABCD4 ACAA1 ACAA2 ACACA ACADSB ACKR2 ACSL3 ACSS2 ACTN1 ADAM8 ADCY4 ADCY5 ADD3 ADIPOQ AGAP1 AHCY AIF1 AIG1 AK4 AK4P3 AKAP5 ALDH18A1 ALDH1L2 ALDH6A1 ALDH9A1
ALG5 ALG9 ALOX5AP ALPK2 ANKH ANKRD13D ANPEP APOBEC3B APOBEC3D APOBEC3F APOBEC3G APOBEC3H APP AQP9 ARHGAP4 ARHGDIB ARSG ARSK ASPH ATG7 ATP6V0A1 ATP6V1G3 ATXN10 AUTS2 AXL
BDH1 BMF C1QTNF2 C1R C2 C3AR1 CA12 CADPS2 CALR CAPN3 CASP1 CAT CATSPER2 CAVIN1 CCDC50 CCM2L CD14 CD180 CD209 CD22 CD300LB CD86 CDCA7L CDKN2A CHCHD6
CHPT1 CISD3 CKAP4 CLEC7A CLN6 COLEC12 COQ8A CORO2A CREB3L2 CROT CRTAP CSNK1G1 CTSL CTSO CTSV CUX1 CXCR2 CYB5A CYP26B1 CYP2S1 CYP4V2 DAB2 DDHD2 DENND11 DGCR6
DGCR6L DHRS3 DHRS4 DHRS4L1 DHRS4L2 DHRS7 DNAJB11 DNAJC10 DPY19L1 DUOX1 DUOX2 DZIP1L E2F7 EBPL EDNRA EEF2K EEPD1 EGFL7 ELK3 ELMOD3 EPB41L3 ERG28 ERGIC1 ERMP1 ERP29
ESR1 ETFB EVA1A EXT1 F3 FAM120A FAM234A FBXO17 FBXO24 FCGR1A FCGR1BP FCGR2A FCGR2B FCGR2C FES FGD1 FGF11 FGL2 FGR FKBP11 FKBP8 FKBP9 FRRS1 FUCA1 GAMT
GBA1 GCA GCNT1 GGT1 GGT2P GGT3P GGTLC1 GGTLC2 GGTLC3 GIMAP4 GJC1 GLMP GLT8D1 GLTP GM2A GMDS GMPR GNS GPAT4 GPBAR1 GPI GPM6B GPR34 GSDMD GSTK1
GUSB HACD4 HEATR5A HEBP1 HFE HIBADH HLTF HNMT HPSE HS6ST1 HSD17B12 HSD17B4 HSD17B8 HYAL1 HYOU1 IDUA IFI27 IFI27L1 IFI27L2 IL13RA1 IL18 IL1R1 IL1R2 IL27RA IL33
ISYNA1 ITGB5 ITM2B JAK3 JDP2 JPH4 JSRP1 KANK1 KCNIP1 KCNK6 KDELR3 KLF7 KLHL13 KLHL8 KMO LAMP1 LDHB LDHD LEPROT LIPA LONP2 LOXL3 LPIN1 LRBA LRMDA
LRP4 LSP1 LSS LTA4H LVRN LY86 LZTS2 MAGED2 MAMDC2 MAN1A1 MAN1C1 MAN2A2 MARCKS MBOAT1 MCM3 MCM4 METTL23 MFSD2A MGST3 MLEC MMP9 MPDZ MRC1 MRTFB MSMB
MTHFD1 MXD4 MYCL MYCLP1 MYO1E MYO1F NAAA NAPEPLD NBR1 NCEH1 NCOA4 NDRG2 NEO1 NHERF4 NIPSNAP3A NIPSNAP3B NIT2 NKG7 NKIRAS1 NLRX1 NME4 NNT NOL4L NPL NQO2
NREP NRG1 NRP1 NUCB1 ORAI2 OXCT1 P2RX7 P4HB P4HTM PADI2 PAPSS2 PAX8 PCGF2 PCYOX1 PDGFB PDIA4 PDIA5 PEAK1 PFKFB2 PGAP2 PGLYRP2 PIK3C2A PIK3R2 PLA2G2D PLA2G7
PLAC8 PLAU PLBD1 PLCD3 PLOD2 PLTP PLXDC2 POGLUT1 POGLUT3 PORCN PPA1 PRAM1 PRDX2 PRXL2A PSAT1 PSD3 PSTPIP1 PTPN6 PTPRC PTPRK PYGL QDPR QPCT RAB11FIP4 RAB13
RAB42 RAB43 RAC2 RAMP2 RARRES1 RASA3 RASAL3 RBKS RBL2 RCBTB2 RFLNA RGS4 RHBDL1 RHCG RNASET2 RND2 RPS6KA5 S100A8 SBF2 SCAMP5 SCARB1 SCFD2 SCIMP SCPEP1 SEMA4F
SEMA6B SERPINB10 SERPING1 SESN3 SFXN1 SFXN5 SH3D19 SHTN1 SIGMAR1 SLC1A3 SLC22A17 SLC25A1 SLC29A1 SLC2A12 SLC35D1 SLC44A1 SLC44A2 SLC8A1 SMAD9 SMPDL3A SMYD3 SNTB1 SORL1 SPP1 SPTBN1
ST14 ST3GAL2 ST6GAL1 ST8SIA1 STAU2 STEAP3 STEAP4 STRBP STX1B SULT1C3 SULT1C4 SYDE1 SYNE2 TAS1R1 TBC1D9B TBL1X TBL1XR1 TBL1Y TECR TENT5A TFPI2 TFRC THBS1 TLR1 TLR3
TLR7 TLR9 TM6SF1 TM7SF3 TMCC1 TMED10 TMEM106C TMEM229B TMEM62 TMEM98 TMSB4X TNFRSF11A TNFSF15 TNRC6B TPCN1 TPM1 TPP1 TRIM72 TRPS1 TSPAN10 TSPAN4 TSTD1 TTC13 TTC38 TTPA
TULP3 TXNDC16 UIMC1 ULBP1 ULBP2 ULBP3 ULK4 UNC119 UNC13D UNC5A VCAN VCL VDR VSIG10 XCR1 YPEL2 ZFP36L2 ZNF251 ZNF322 ZNF467 ZYG11B

Study: PMC9761332
